regulation of cell cycle (GO:0051726)
Homo sapiens, miEAA, GO Annotations mature

microRNAs (2):
hsa-miR-34a-5p, hsa-miR-200b-3p
